# neurohypophysis

Organism: Danio rerio
Source: FishEnrichr library Anatomy GeneRIF Predicted zscore
Set type: genes predicted for the term from their co-expression with genes already linked to it

Genes (36):
dlx5a smo pou3f2b nkx2.4b ascl1b ascl1a gli2a meox1 nkx2.7 lmx1bb nrarpb pax2a lhx5 dla neurog1 tbx2a gsx1 otol1a dbx1b zbtb16a prdm12b cdh2 tmc2a pitx3 hoxd4a
hoxb1a olig4 pomca her8a sox21a pax3b selenon gli2b fgf10b dld gfi1aa
